Organism: Homo sapiens
Source: GenCC gene-disease validity submissions

Genes (1):
- PEX6 (peroxisomal biogenesis factor 6): definitive (autosomal recessive, Natera)

Disease: peroxisome biogenesis disorder due to PEX6 defect
Identifier: MONDO:0100263
